# protein insertion into membrane

Organism: Bos taurus
Source: Gene Ontology annotations
Aspect: biological process
Evidence codes: IBA biological aspect of ancestor; IEA electronic annotation

The process that results in the incorporation of a protein into a biological membrane. Incorporation in this context means having some part or covalently attached group that is inserted into the the hydrophobic region of one or both bilayers.

Genes annotated directly (5):
- A0AAA9S621: involved in, IEA
- GRIN3B (glutamate ionotropic receptor NMDA type subunit 3B): involved in, IEA
- RTP1 (receptor transporter protein 1): involved in, IBA; IEA
- RTP2 (receptor transporter protein 2): involved in, IBA; IEA
- RTP3 (receptor transporter protein 3): involved in, IBA

Further genes annotated to more specific terms (38):
- TMEM126A (transmembrane protein 126A)
- SAMM50 (SAMM50 sorting and assembly machinery component)
- LOC112447392 (ER membrane protein complex subunit 5-like)
- TRAM1 (translocation associated membrane protein 1)
- MTX1 (metaxin 1)
- EMC10 (ER membrane protein complex subunit 10)
- TMCO1 (transmembrane and coiled-coil domains 1)
- LOC515570 (BOS complex subunit NOMO1)
- BCS1L (BCS1 homolog, ubiquinol-cytochrome c reductase complex chaperone)
- SEC61A1 (SEC61 translocon subunit alpha 1)
- EMC9 (ER membrane protein complex subunit 9)
- WDR83OS (WD repeat domain 83 opposite strand)
- TMEM147 (transmembrane protein 147)
- EMC6 (ER membrane protein complex subunit 6)
- EMC3 (ER membrane protein complex subunit 3)
- LOC617833 (myelin and lymphocyte protein)
- MAL (mal, T cell differentiation protein)
- EMC2 (ER membrane protein complex subunit 2)
- MTCH2 (mitochondrial carrier 2)
- CCDC47 (coiled-coil domain containing 47)
- EMC7 (ER membrane protein complex subunit 7)
- CAMLG (calcium modulating ligand)
- NCLN (nicalin)
- EMC4 (ER membrane protein complex subunit 4)
- GET4 (guided entry of tail-anchored proteins factor 4)
- SGTA (small glutamine rich tetratricopeptide repeat co-chaperone alpha)
- EMC1 (ER membrane protein complex subunit 1)
- MMGT1 (membrane magnesium transporter 1)
- EMC8 (ER membrane protein complex subunit 8)
- BAG6 (BAG cochaperone 6)
- WNK1 (WNK lysine deficient protein kinase 1)
- TRAM2 (translocation associated membrane protein 2)
- GET3 (guided entry of tail-anchored proteins factor 3, ATPase)
- GET1 (guided entry of tail-anchored proteins factor 1)
- ASNA1
- A0A3Q1NMV1
- MAIP1 (matrix AAA peptidase interacting protein 1)
- OXA1L (OXA1L mitochondrial inner membrane protein)

Identifier: GO:0051205
Synonyms: integral membrane protein localization; integral membrane protein positioning; membrane protein localization; membrane protein positioning; protein-membrane insertion
Parent terms: is a establishment of protein localization to membrane; part of intracellular protein localization; part of membrane organization
Child terms with annotated genes: protein insertion into ER membrane (29); protein insertion into mitochondrial membrane (7); protein insertion into plasma membrane (2)
